T-helper 17 type immune response
Sus scrofa, Gene Ontology annotations

An immune response which is associated with resistance to intracellular bacteria with a key role in inflammation and tissue injury. This immune response is associated with pathological autoimmune conditions such as multiple sclerosis, arthritis and psoriasis which is typically orchestrated by the production of particular cytokines by T-helper 17 cells, most notably interleukin-17, IL-21 and IL-22.

Identifier: GO:0072538
Synonyms: Th17 immune response
Parent terms: is a adaptive immune response based on somatic recombination of immune receptors built from immunoglobulin superfamily domains
Child terms with annotated genes: T-helper 17 cell differentiation (9)
Aspect: biological process
Evidence codes: IEA electronic annotation; ISS sequence or structural similarity

Genes annotated directly (3):
- NOTCH1 (notch receptor 1): involved in, IEA
- PHB1 (prohibitin 1): involved in, IEA
- STAT3 (signal transducer and activator of transcription 3): involved in, ISS

Further genes annotated to more specific terms (8):
BATF, ENTPD7, IL6, IL6R, IRF4, LY9, NFKBIZ, SLAMF6
